cAMP response element binding
Homo sapiens, Harmonizome dataset GO Molecular Function Annotations 2025

Interacting selectively and non-covalently with the cyclic AMP response element (CRE), a short palindrome-containing sequence found in the promoters of genes whose expression is regulated in response to cyclic AMP. (Gene Ontology, GO_0035497)

Link: http://amigo.geneontology.org/amigo/term/GO:0035497
Set type: molecular function
Association: gene-molecular function associations from curated gene annotations
Measurement: association by literature curation

Genes (10):
- CREB1 (cAMP responsive element binding protein 1)
- JUN (Jun proto-oncogene, AP-1 transcription factor subunit)
- NR4A3 (nuclear receptor subfamily 4 group A member 3)
- GDNF (glial cell derived neurotrophic factor)
- CREB5 (cAMP responsive element binding protein 5)
- CREB3L1 (cAMP responsive element binding protein 3 like 1)
- ATF7 (activating transcription factor 7)
- CREB3L2 (cAMP responsive element binding protein 3 like 2)
- HMGA2 (high mobility group AT-hook 2)
- E4F1 (E4F transcription factor 1)
